Transcription factor: LHX5 (LIM homeobox 5)
Species: Homo sapiens
Database: ChEA3 tissue library, endocrine glands
Content: genes co-expressed with the factor in samples of this tissue

Co-expressed genes (300):
RP11-259P6.3 RP11-61G24.1 RP11-107C16.2 ATP5MGP5 HSPE1P1 PGBD4P8 HMGB1P44 PTP4A1P4 EDDM3B TRAF6P1 PCMTD1P1 DYNLL1P6 NDUFB9P2 OR5AK1P RPL17P1 RAC1P3 SINHCAFP2 MT2P1 GAGE2A RP11-126O22.10 GAGE12F GAGE12G GAGE13 RP11-534L6.3 HIGD1C
OR13G1 BARHL1 AC254788.1 AC105399.2 CTD-2347I17.1 RP3-509I19.1 RP11-507K13.6 RP11-269C4.1 KB-1562D12.3 RP11-244N20.7 GOLGA6L11P CPA2 RPF2P1 RPL23AP6 RP11-256G5.1 SUB1P3 GAGE2E RP11-323I15.3 RPL38P4 CTC-260E6.9 RPL31P63 RP11-53I6.1 RPL23AP8 RP11-216N21.2 KCTD9P1
LGALS7 RPL11P5 RP11-241F15.7 MT1HL1 RP11-283C24.2 RP11-618N24.1 ARPC3P2 CTD-2265D6.2 CTD-2014N11.1 KRTAP3-1 PGAM3P SPRR2A SOAT2 EIF3KP1 MARCHF11 MT1B RBMS1P1 PPIAP3 RP11-157L10.1 RP11-23F23.3 LRRC55 SPRR2D ACRV1 MT1H SLC25A3P1
RP11-476M19.1 AC072061.2 FAM220BP RPL23AP80 RPL31P33 RP11-671E7.1 AC092642.1 NDUFAF4P3 VILL SAMD7 RP11-768G7.1 FAM220CP SLC39A5 RP3-415N12.1 PHACTR2P1 RPS15AP38 SNRPCP20 RP11-448G4.2 NAT2 PRTN3 CH17-13I23.3 YWHAEP7 DPPA5 ACKR4 CRHR1
CTA-253N17.1 EMBP1 DBIL5P2 EFHB NKX1-2 RP11-296O14.1 RP11-337A23.5 PPIAP32 RP11-299L17.1 RPL18AP8 SCGB2A1 RP11-460G11.2 RANP5 RPL17P43 RP11-297B17.2 UBA52P5 RPL7P39 GDF5 HSPE1P18 OR2J3 AP000797.2 NAP1L4P3 AC104978.1 RP11-764I5.1 RP11-163G10.2
CTD-2022H16.3 RP11-819M15.2 RP3-467N11.2 FAM86C2P RAET1K CXXC1P1 AP000361.2 DHX9P1 TRIAP1 AC009517.2 AC005682.6 TMEM240 RP11-2J18.1 RP11-259F16.3 ALDOAP1 UQCRBP1 RPL32P28 RAC1P5 ECT2L CYP2D7 NACA2 ATP5MC1P7 RP1-34B20.4 PRRT1 RPS2P44
COX7A2P2 RPL23AP17 HSPA8P16 ZBTB8OSP2 CSNK1A1P1 RMND1 RP11-177A2.5 RP11-445N18.3 RPS6P22 ABCG5 RP11-241F15.1 RPS27P27 CALM2P3 RP5-1120P11.4 RPS26P54 RPS10P16 RP11-480N24.4 ATP5MGP2 RPL23AP91 GOLGA6L17P SLC35G5 BRPF1 FMO4 CTC-278L1.1 SPRR2F
CELA3B CTC-281F24.2 RP11-448N11.2 STON1-GTF2A1L RPS2P48 RPS20P14 RP11-399N22.3 PSMC1P9 AC079922.2 GAGE1 CASP7 RP11-436H11.1 FAHD2CP AC007365.4 HSPE1P9 EXOC3L1 CTD-2528L19.4 AOX2P NDUFB10P1 KLRC1 RPS27L RPL12P28 RP11-260N14.1 NBPF2P RP11-520P18.1
RP11-631M6.2 TPSG1 RPL26P37 COX4I1P1 LILRB3 EIF1P3 RP11-60C6.5 CTNNA3 GOLM2P1 PPP1R14BP3 NAP1L1P3 CCDC28A RPP25 CMC1 RP11-259P15.3 RP11-466F5.3 TRIM55 ARHGAP42 RPS10P27 RPS15AP40 ALDOC AZU1 MTCYBP19 RP11-486G15.1 RP11-416L21.1
RP11-112N23.1 RPS8P3 CTD-2013N17.1 RP11-463H24.1 RP11-157F20.1 RPS15AP16 POU5F1B UBBP2 DDX11L16 GKAP1 HSPB1P1 GAPDHP29 EEF1A1P33 FLVCR1 HMGN2P3 RPL7P58 YWHAZP5 RP11-201K10.3 RPL19P20 BDKRB1 ZNF962P RPL7AP58 CCDC73 RPS15AP11 CRLS1
MAD2L1BP DNAJB1P1 RPL31P49 RPL5P27 FBXW10B RP11-543B16.1 CUZD1 HHLA2 AC111155.1 POF1B RP3-406A7.3 YWHAEP5 RP11-1305N21.3 RP11-587D21.1 DDB2 MEIOC DRAM2 RP11-162A23.5 PPIAP6 NPM1P42 C8orf44-SGK3 RP11-1029M24.1 MTCYBP16 RP11-40H20.5 RP11-545E8.1
RPL7P10 TERB2 GAPDHP66 POLR3GL AC004692.5 RP11-175P13.3 TTC27 MRPL27 FAIM2 GAGE12J RPL36AP40 ZNF765 CTD-2521M24.13 MTM1 GRIK1 MRPL18 DNAJB7 RPS15AP10 H3P44 FAS BRMS1L RP11-428G5.7 LDHAL6CP KB-1090H4.2 MIIP
